autosomal recessive intellectual developmental disorder 41
Xenopus tropicalis, Alliance of Genome Resources disease annotations

An autosomal recessive intellectual developmental disorder that has material basis in homozygous or compound heterozygous mutation in the KPTN gene on chromosome 19q13.

Identifier: DOID:0081206
Synonyms: KPTN-RELATED CONDITION; KPTN-RELATED DISORDERS; MACROCEPHALY-DEVELOPMENTAL DELAY SYNDROME; mental retardation, autosomal recessive 41; MRT41
Parent terms: is a autosomal recessive intellectual developmental disorder
Evidence codes: IEA electronic annotation

Associated genes (1):
- kptn (kaptin (actin binding protein)): implicated via orthology, IEA based on KPTN (Hsa), Kptn (Mmu)
